Disease: Torsades de Pointes
Species: Homo sapiens
Database: DisGeNET, all sources
UMLS: C0040479
Class: Disease or Syndrome

Score 0.3 or more (3):
- KCNH2 (potassium voltage-gated channel subfamily H member 2)
- SCN5A (sodium voltage-gated channel alpha subunit 5)
- CYP3A4 (cytochrome P450 family 3 subfamily A member 4)

Score 0.1 to 0.3 (17):
- KCNQ1 (potassium voltage-gated channel subfamily Q member 1)
- KCNE1 (potassium voltage-gated channel subfamily E regulatory subunit 1)
- ANK2 (ankyrin 2)
- KCNE2 (potassium voltage-gated channel subfamily E regulatory subunit 2)
- CALM1 (calmodulin 1)
- CALM2 (calmodulin 2)
- CAV3 (caveolin 3)
- KCNJ5 (potassium inwardly rectifying channel subfamily J member 5)
- SCN4B (sodium voltage-gated channel beta subunit 4)
- SCN10A (sodium voltage-gated channel alpha subunit 10)
- SNTA1 (syntrophin alpha 1)
- NAA10 (N-alpha-acetyltransferase 10, NatA catalytic subunit)
- NOS1AP (nitric oxide synthase 1 adaptor protein)
- AKAP9 (A-kinase anchoring protein 9)
- TRDN (triadin)
- C18orf21
- ALG10B (ALG10 alpha-1,2-glucosyltransferase B)

Score below 0.1, mostly text-mined (31):
- IL6 (interleukin 6)
- ATP12A (ATPase H+/K+ transporting non-gastric alpha2 subunit)
- ATP4A (ATPase H+/K+ transporting subunit alpha)
- CYP19A1 (cytochrome P450 family 19 subfamily A member 1)
- KCNA4 (potassium voltage-gated channel subfamily A member 4)
- KCNA5 (potassium voltage-gated channel subfamily A member 5)
- KCNK3 (potassium two pore domain channel subfamily K member 3)
- ADRA2C (adrenoceptor alpha 2C)
- ADRB1 (adrenoceptor beta 1)
- ATP5F1A (ATP synthase F1 subunit alpha)
- CRP (C-reactive protein)
- CYP2D6 (cytochrome P450 family 2 subfamily D member 6 (gene/pseudogene))
- ACE (angiotensin I converting enzyme)
- SARDH (sarcosine dehydrogenase)
- TLX2 (T cell leukemia homeobox 2)
- HTR4 (5-hydroxytryptamine receptor 4)
- IL1A (interleukin 1 alpha)
- IL1B (interleukin 1 beta)
- LBR (lamin B receptor)
- MSD (microcephaly with spastic diplegia (Paine syndrome))
- ORM1 (orosomucoid 1)
- ABCB1 (ATP binding cassette subfamily B member 1)
- RNPEP (arginyl aminopeptidase)
- RYR2 (ryanodine receptor 2)
- SRL (sarcalumenin)
- TNF (tumor necrosis factor)
- NR1I2 (nuclear receptor subfamily 1 group I member 2)
- SLCO1B1 (solute carrier organic anion transporter family member 1B1)
- RAPGEF4 (Rap guanine nucleotide exchange factor 4)
- SLCO3A1 (solute carrier organic anion transporter family member 3A1)
- SLC24A3 (solute carrier family 24 member 3)
